RANBP10
Homo sapiens, Harmonizome dataset Pathway Commons Protein-Protein Interactions

RAN binding protein 10.  (NCBI Entrez Gene Database, 57610)

Link: http://www.ncbi.nlm.nih.gov/gene/57610
Set type: interacting protein
Association: protein-protein associations from low-throughput or high-throughput protein-protein interaction data
Measurement: association by data aggregation

Genes (21):
CACHD1, CNTNAP4, DRD1, IGSF1, MEGF10, MET, NEDD4, NEDD4L, NEDD8, NOTCH1, PRKCD, PRKCG, RAN, RNPS1, SOX2, SUMO1, THSD7B, TSEN2, UBC, UBD, WDR26
